Gene set: Chin dimple (HP:0010751)
Species: Homo sapiens
Database: Enrichr library Human Phenotype Ontology
Set type: genes associated with a phenotype
Resource: http://www.human-phenotype-ontology.org/

Genes (9):
SEMA3E, PIK3R1, TBX22, EZH2, MYH3, PIEZO2, ERF, TWIST2, CHD7
